datp
Homo sapiens, Harmonizome dataset GeneRIF Biological Term Annotations

A purine 2'-deoxyribonucleoside 5'-triphosphate having adenine as the nucleobase. (Chemical Entities of Biological Interest Ontology, CHEBI_16284)

Set type: biological term
Association: gene-biological term associations from literature-supported statements describing functions of genes
Measurement: association by literature curation

Genes (7):
- POLL (DNA polymerase lambda)
- RRM1 (ribonucleotide reductase catalytic subunit M1)
- POLK (DNA polymerase kappa)
- SAMHD1 (SAM and HD domain containing deoxynucleoside triphosphate triphosphohydrolase 1)
- POLB (DNA polymerase beta)
- POLH (DNA polymerase eta)
- RRM2 (ribonucleotide reductase regulatory subunit M2)
